Organism: Homo sapiens
Source: miEAA, miRWalk GO mature

microRNAs (1):
hsa-miR-26b-5p

microRNA set: GO0051380 norepinephrine binding
